Organism: Homo sapiens
Source: Harmonizome dataset CCLE Cell Line Gene Expression Profiles
Set type: cell line
Association: gene-cell line associations by differential expression of gene across cell lines
Measurement: gene expression by microarray

High expression (1010):
NDST3, CCR8, PRDM16, CD300A, CDADC1, GNRH1, ZNF135, ZBTB1, LINC00051, BHLHE23, PRKG2, LOC339568, CCDC138, PAXBP1, ATXN3, ZNF555, CRYZL1, TRBV7-8, SCAF4, NINL, MIS18A, HMGB1, RANBP2, TRIM13, LPAL2,
ZNF280D, RNASEH2B, NUP58, ZNF837, FANCM, ZMYM2, USP16, CHAF1B, ZC3H12B, SON, ZNF236, SUGT1P3, GTF2H5, ZNF417, RBM17, ZFP14, ABHD18, ZNF292, SKA3, TIAM1, BRWD1, CCDC150, ZNF519, VN1R1, ZMAT1,
VPS26C, HOMEZ, ZFP1, TRBV7-3, LINC01550, SETD4, SEPTIN1, CLEC4A, ZSCAN4, PTCRA, SHPRH, RBL1, TVP23C, KLF12, YPEL1, ZEB1-AS1, MYOM2, ABCD4, AKAP17A, TRAF3IP2-AS1, FBXO5, ADA, ZNF101, ZNF37BP, BCL11B,
EPCIP-AS1, LOC150051, NOTCH3, SLA, LOC283588, CXorf65, EVL, GABPA, ATP6AP1L, DIDO1, ZNF230, ESD, ATP5PO, CARNS1, CARINH, LINC00226, LOC100507600, GIMAP1, KCNIP2, CD7, PLCG1, WDHD1, CBL, HNRNPA3, PPM1A,
NANP, GIMAP7, TFDP2, SNX20, CSTF2T, LRTM3, ZNF22-AS1, TNRC6C, KCNRG, TASP1, KIF11, ZNF738, PNN, PRMT7, LDLRAD4, RFXAP, LOC339975, RBM25, MAP10, TTC3, IGHV3-9, LOC100133039, ZBTB49, ZNF624, SRSF6,
DSN1, LOC100130872, ZNF91, THEMIS, EFCAB5, CCNT2, MCMBP, ADGRF3, ZNF493, SCNN1D, KLLN, TTTY10, SIRPG, ZNF160, EPHB6, TTC16, GIMAP2, PDS5B, DGCR8, C19orf18, LOC100507557, WBP4, ZNF551, ZNF665, DNA2,
LIN54, CEP85L, PCMTD2, ICAM2, CD3E, H6PD, PTP4A2, ZNF678, RUNX1-IT1, OSGEP, HAR1A, TPT1-AS1, ZGRF1, CDC14A, HDAC4, GNA15, KBTBD7, SAP18, ZAP70, TRAV22, NAA16, ARID4A, SHISA7, ARLN, FRYL,
PCGF3, SPEN-AS1, FHIT, ZNF599, AKNAD1, ARMC12, SEC31B, CIRBP, SLC35E2A, PHF20, GRIK5, HNRNPH3, C1orf52, CCDC142, ENO1, MIR210HG, CROCC, CHD6, PIKFYVE, ZNF577, ZNF33A, ARHGEF7, MAP4K4, KLHL28, EPC1,
IFNAR2, CD2, DONSON, NUDT9P1, TCF7, LOC100506379, COG3, LNPK, TRAV13-1, GIMAP6, LINC00515, ZMYM5, ARL6IP6, DGKA, BLTP1, CHI3L2, ZNF701, MTMR6, CREB1, ZNF496, DBH-AS1, CD8A, KDM3A, RORC, RAB11FIP3,
CDK6, CD3D, ARHGAP19, PTEN, PRKY, ZNF763, SOD1, URB1, NRF1, PAN3-AS1, MKI67, MND1, GABPB1-IT1, SMC5, BRCA2, ZFP2, CROCCP3, FAM53B, TBC1D31, SIVA1, SREK1IP1, NUDT13, HES4, PTGER4, GRAP2,
PHF2, ZNF501, N4BP2L1, CD3G, HDHD5-AS1, RTL10, SCAI, ATG2B, MFSD8, PSD4, ZNF785, ZNF337, SLIT1, CD1A, KCTD18, ZNF137P, TTK, SLFN11, RGS19, GRAMD4, KAT14, PUDP, GINS1, USP25, LOC100129917,
SP2, SLF2, IFNAR1, KLHDC1, SYNJ1, NUCB2, LINC00685, PKD2L2, OBI1, SUGP2, LOC90834, LOC100128751, RBBP4, ZNF345, CFAP298, TCFL5, HELQ, MED4, RAD54L, ZBTB14, LINC00342, ZNF500, LRRC63, HACE1, PLIN3,
CD226, NEIL3, ZNF572, LOC100505501, TMEM131L, HSPA13, HNRNPUL2, BCLAF1, ZNF594, ANKRD10, FIRRM, FYB1, SAMTOR, RHPN1-AS1, LOC100130950, TMEM106A, ZNF397, PAXIP1, AJAP1, LOC388882, PITPNM2, MIS12, CASP8AP2, ATXN2L, HELLS,
KMT2A, TSPYL3, INTS6-AS1, NBEAL2, EWSR1, FAM120C, FNDC3A, ZBED4, TNKS2, TUBGCP3, MYO7B, PSMA5, VAPA, NT5C2, SLC7A3, ZNF461, C9orf40, GVINP1, LAG3, CARMIL2, POLI, LOC171391, SLC35F4, TRBC2, ZNF439,
SH3TC1, TRAT1, TBCD, TIAL1, TYMS, ARHGEF1, C14orf93, SEPHS1, SRR, AGER, NCBP3, NRDE2, ZNF776, PLK4, FADS2, NLGN4X, WDR89, C2orf68, CISD2, CAMK1D, TMEM71, LOC100506286, ZNF85, RBL2, LOC283070,
CASC15, ZNF22, GET1, NOP53, ARRDC4, ZNF248, LOC100132356, FLJ38717, TET1, HDHD2, SND1-IT1, RB1, TMEM198B, FBXL3, DENND2D, HNRNPDL, MIS18BP1, ARHGAP19-SLIT1, CNTROB, TDP1, UCN, NR2C2, ATP2A3, VPS36, ZNF497,
TRDMT1, NME9, TXLNGY, ZNF14, PSD2, PATZ1, CHD3, TCEA2, BRIP1, SPDYE1, LINC00852, MTA1, CCDC15, ARGLU1, TCF20, SLC35G3, LTN1, ATG16L2, PSPC1, EPOP, C1QTNF3, ACSS1, CD1B, ERAP1, LINC00528,
SCN11A, CTCF, CELF5, LAMB2P1, HES5, CABLES2, GIMAP4, SEPTIN6, SPATA42, TSHZ3, DNAJC3-DT, USPL1, THAP2, ZNF879, PURA, TMEM31, SLC25A5-AS1, MPHOSPH8, ZNF721, PROSER3, TBC1D10C, ZSCAN25, ANKRD26, NCAPH2, ZNF606,
KLRB1, SASH3, CCL1, CCR9, ADAMTS17, C8orf44, CD1E, TAS2R10, MTG1, LRRC28, MOB1B, HMGXB4, TMIGD2, FAM13B, N4BP2, NPAT, CCDC171, MRPS18C, DCP2, SIRT4, PSMA3-AS1, USP37, CCDC88C, SUPT20H, DHX35,
ZNF646, AGO4, ZNF680, SPEN, H2AX, LOC100630918, KLRA1P, LZTFL1, MTBP, PHF7, ZNF835, ZFY, ZNF286A, TAF3, ZNF611, ANKRD23, RUFY2, CPA5, ZNF445, DYRK1A, MCM10, DNAJC27, HSDL1, PHF12, ARRB2,
SDR39U1, POMC, LKAAEAR1, ZDHHC20, CMTM1, CCDC18, RSBN1, EPM2AIP1, LIPI, ALMS1, UTY, ARGLU1-DT, NCOA5, ZNF506, NEMP2, MORC3, RHPN1, BRD1, LOC155060, SCAPER, CCT8, PAXBP1-AS1, G2E3, CBX3P2, CEP192,
CXCR4, ZNF767P, VCPKMT, CARF, ROCK1, ZNF667, ARSG, MCM8, TAF4, NSD2, RPAIN, SP3, LOC401134, SETD1A, CCND3, PSMA6, FRA10AC1, SH2D1A, HECA, ELOVL4, CSNK1G2, MAF, FMNL3, GART, C1orf54,
USP9Y, ADD3, RFX7, FAM117B, LAIR1, CCAR1, ZNF514, ULK1, LUC7L3, ZNF880, PARG, TMEM232, PTCD3, TASOR, ASB14, ZNF93, TMEM91, KLHL15, ANAPC4, CDK1, ZNF155, RFX2, GIMAP8, ZNF585A, STMN1,
SPCS2, MCM6, MGA, PAN3, SNRPE, CEP70, RBM26, BUD13, CDC7, KANSL1, LUC7L2, LCK, FOXN3, ZNF225, RFWD3, STK26, SFT2D1, ZNF407, ZNF568, SRSF5, TUT4, SOCS7, ABRAXAS1, EZH1, GXYLT2,
MBTD1, KRABD5, ACCS, LRCH1, ZNF426, HAUS1, LOC100507462, SRSF11, THOC6, RPTOR, DNASE1, ZNF184, IGHV1-69, SAYSD1, BTG3, RGMA, EEF1AKMT1, ITGAE, ZNF529, MCM9, SMIM8, DTX1, PRMT5-AS1, ACYP1, SLC9B1,
STK35, ZNF136, OR11A1, ZNF264, NASP, AFG3L1P, MAK, TSC22D1-AS1, N4BP2L2, GPRASP1, DDX50, TEX30, SPATA25, ZNF682, UPF3A, RAPGEF6, DMTF1, STIL, LOC728024, SLTM, CLUHP3, PIGP, AQP4-AS1, N4BP2L2-IT2, DGKZ,
MRE11, PIDD1, ZNF582, SLC1A4, RNF168, RAD51D, CLK1, IGHV3-23, NRL, PROCA1, HBS1L, YTHDC2, ALG13, RNF44, TUBGCP6, SLC25A40, TMEM170B, PGGHG, TARDBP, PWWP2A, POFUT1, NXF1, FBXO33, MDM4, MVB12B,
MGC16025, ASXL1, FANCG, ZNF528, ARHGAP4, ZNF549, AGPAT5, STOX1, C22orf46P, CRYBB2P1, UBR7, ZC3H6, USP51, ERCC6L2, SSR4P1, SRSF10, TMED10, RRN3P3, H3C7, CD6, TNRC6B, OGN, MGC12916, LOC100130503, SHQ1,
ZNF709, DARS1, CEP57L1, CD96, PSME1, ZSCAN30, NPHP4, IGIP, ANKZF1, ING1, PNISR, SEC24B, EXO5, ZNF346, EMSY, ZNF585B, GMNN, ALG6, CFAP20, USP1, CUL3, EFCAB13, MED28, STMN3, FCGBP,
CFDP1, GPR180, RAB28, RCBTB2, INSIG1, GPR174, SGF29, SPTY2D1, GRIPAP1, C12orf57, GMEB2, DCAF1, TRAF3IP3, ZNF653, NREP, XPA, KIF15, ACVR2B, ANP32A-IT1, SEPTIN9, MBLAC2, PPP6R2, PLEKHF1, CHD1L, NEDD1,
HP1BP3, ZNF554, CPSF7, PIP4K2B, CAMK4, GAL3ST3, PRKCQ, ZCCHC4, ACAP1, REPIN1, KLRF1, ZNF564, ZNF789, CNOT4, TIMELESS, MUTYH, FAM193B, ZNF235, DOCK8, CEP120, NKTR, ZDHHC15, DNMT1, UNC5CL, C21orf91,
KANSL3, DNTT, SFI1, SELL, LOC100506844, TOX, MTRES1, H2AZ2, GMFG, EIF4EBP2, NCAPG2, ZNF347, MRPS14, UBQLNL, LAT, CRY1, BTAF1, CENPC, INPP4A, ZNF681, RBM14, UMODL1, RPS6KA5, KDM6B, ZNF850,
LOC100128361, SEC63, TMEM213, PARP8, MLH1, STRIP1, C21orf58, ZNF596, WDR59, RAP2A, BCORL1, LIG1, ICOS, CTSG, SYNE2, MAPK8IP3, LINC00862, VSX1, MED9, ABRACL, ERVFRD-1, EED, CDK19, NOTCH1, FCMR,
ADARB1, MED12, XRN2, SLC10A7, USP24, RLF, ZNF430, BRD7P3, PDK1, MED23, TRAC, HIPK1, KCTD7, PHF10, ZNF420, CPNE1, ZBTB44, ZNF276, RAD9A, HPF1, ZNF559, ZNF75D, CEP350, ANKHD1, HIF1AN,
LOC100505685, ELF2, PCDHB1, ZNF182, MLLT6, NTN5, CDK13, BRF1, TTI1, NFATC2IP, EFCAB7, NPAS2, PHF3, RASA2, IFT88, GPALPP1, B3GLCT, SCAF8, GFI1, GNMT, DIS3L2, PCNA, DKFZP586I1420, YTHDC1, KAT6B,
CCNG2, BDH2, ZNF100, CX3CR1, HMBOX1, H3C11, CHRNA3, IL17RA, ARID4B, SNHG20, PELI2, H3C3, LOC100507468, MRPL57, XRCC3, MYT1, HSF2, ARMCX4, PHRF1, NHLRC3, ADGRE3, MAD2L1, GZMM, CDKL3, POLR2A,
METTL18, SOX4, ACAD8, TSPYL2, SRSF2, HCG27, SNTG2, TRO, NFYA, LOC100131655, ZNF428, PRIMPOL, VWCE, ZNF37A, ANAPC16, HMGB2, TMC8, CHMP7, P2RX5, LNX2, FADS1, P2RY10, MTRFR, TNFRSF8, ZNF566,
ZNF700, AHSA2P, CEP250, AMY2B, KIZ, CDCA7, WTAP, IL16, TRAV30, PLEKHG2, MTHFD1, LOC100270804, BRWD3, LOC100287015, LATS1, ADA2, DTL, RNASEH2C, TTC28-AS1, HDAC6, MIA2, PTPN2, SS18L1, POLG, RCOR1,
CREB3L3, ZNF780B, JADE3, TBC1D32, EXOSC8, CDCA7L, PLVAP, PACS2, NUP43, LOC100506302, ZNF823, CCDC61, LRR1, ZNF395, MLH3, ZNF546, ITK, TOP2A, C16orf54, TTLL1, PRPF38B, RBM12B, CRLS1, FBLN5, ADPRM,
OSTC, CASTOR3P, SNRNP48, ZNF224, NEK1, ZNF70, DCHS1, IGSF6, YY1, STRN, SRSF1, SENP7, ELOVL5, ZNF644, BARD1, POLA1, XRCC2, UTP14C, MCM5, MSRB2, KBTBD6, RGL4, TMTC4, MZB1, POLR1HASP,
ATP7A, LINC01590, SOCS4, DCAF5, S100PBP, CEP85, ZNRF1, ADNP2, PHKA1-AS1, KHDC1

Low expression (415):
RNPEP, TBK1, DELE1, DCUN1D4, EXOC1, DORIP1, UVRAG-DT, MUL1, ASL, ITPRID2, TRIM32, ANTKMT, EMC7, EHD4, NT5DC3, FBXO22, NUDT14, RAB23, EGLN1, NFIL3, MIER3, BBS7, TLE1, SMAD5, ECPAS,
ACSL1, USP46, EVI5, MAP3K5, PI4K2A, DHCR24, SPIC, TIRAP, FCHO2, SAV1, FUCA1, BCAR1, TMED1, ASAH1, TTC8, DTD1, TIGAR, RIPK2, ATRN, SLC35F2, HAGHL, GYG1, ARL6, TRH, UEVLD,
PALM2AKAP2, PKP4, CD59, ESRRB, DPCD, ANXA5, LINC00467, TMEM117, SLC30A1, CAST, MPST, STX7, DLEU1, IL36RN, HEBP2, DPY19L1, SEPTIN11, HYLS1, CLIC4, ROGDI, SLC26A4, TCF25, PIP4K2C, MAP3K20-AS1, EPHA3,
MOK, CAPN2, C11orf24, SMIM15, APBA1, PRNP, ORMDL2, DHX32, GPT2, BMAL1, PRKCD, S100A10, CSNK1G3, MRPL40, TET2, CHCHD5, CD63, SPRYD7, USP45, SPR, SNHG11, CDK15, FADS3, SLC25A13, SEC11A,
RAB40B, TLCD1, KANK2, GOLIM4, PVR, PRELID2, HOMER1, THBS4, ST7, CD151, CACNG4, SLC2A8, REEP3, SNX14, CCDC112, SMIM20, GNA11, P3H4, LRP6, MYO1C, STX3, IFNL1, PCBD1, CEACAM19, NRBP2,
C1orf105, MGAT4B, GGH, DDX25, ASTN2, SETD9, PGAP1, CDC14B, CTIF, PBX3, ZNF697, CCL7, TES, SPECC1, BLVRB, ARHGEF12, LOC284648, CTNNA1, ALG3, DEFB132, EPN2, DUSP8, IMPA2, TSPAN2, UBE2D4,
RDH13, DNMBP, CABLES1, C4orf17, MBL1P, PINK1, ECI1, PCDHAC2, JMY, SRPRB, HEXB, ADAM15, TST, LOC51145, CCPG1, ALDH3A2, SPHAR, SCGB1C1, LRRC75B, TSLIG3A, DENND5B, DOCK6, SAXO5, MTIF2, PNO1,
DGKH, ORAI3, MICAL3, TIMMDC1, CNN2, IFNA1, ITGAV, DRC4, ZSWIM6, MRPL41, SESTD1, BCO1, CFAP69, LAMC1, PON2, ZNF296, CDKN1A, MAPK12, MYADM, OR51B4, CCDC148, DDAH1, GPD2, TSPAN31, MCRIP2,
PIH1D2, COMMD1, ALCAM, ZSCAN9, PLXNB2, MAP3K20, AVEN, MAFF, ABHD17C, EOGT, PSAT1, SLC2A9, CYC1, TAGLN3, NDUFB5, CTTNBP2NL, PDLIM1, MAGI3, MRPL47, C1orf210, TSPAN13, SBF2, APOH, SLC35F6, CHPT1,
MRAP2, BIVM, WDR35, NDFIP2, SRC, TJP1, POLL, CCDC50, USP53, CYP2R1, HLA-G, SYT2, STX1A, ZNF57, GAB1, TBX1, CARMIL1, CNDP2, IMPDH1, GSN, LIMS1, PLEKHG7, ATP6V0E1, AK8, SPCS1,
DENND6B, TMEM266, GPHN, KRT20, SDSL, CYP4Z1, ACSS2, CCND2, HSD17B12, LINC00052, RHCG, CRYBB2, IGF2BP3, EFHD1, BMP15, ISCU, TRIM45, LRFN3, KCNS1, CBR3, RAB3IL1, SRXN1, YBX3, TMEM95, AHR,
DMGDH, TBC1D4, PSORS1C2, LOC730236, HEATR5A, NDUFV3, KRT73, GALNT11, PPIE, TGM5, CACNG6, TBC1D9, ANKRD9, PSMD12, CBR1, SP8, TMEM179B, APBB2, CFAP53, OSR2, CST3, SPATA20, COL4A5, PSAPL1, DUSP23,
CAMSAP2, ATP6V0A1, STRAP, SLC25A4, SAMHD1, LATS2, KCTD15, ID2, ASIC2, ELL2, SLC35B2, RFTN2, DYDC2, SLC27A4, TLCD3A, SEMA4C, LDLRAP1, OGFRL1, KCTD21, NCKAP1, LAPTM4B, APOBEC3B, TDRD7, FABP1, HPSE2,
SKAP2, CPNE2, ZFP57, PLOD1, GOLGA6L2, FER, FBXL16, PDZRN3, LHFPL2, SERPINB6, FSD1L, NECTIN1, IFI30, GPRC5B, CDC42BPB, EMP2, RAB4A, MYOF, TYRP1, TCIRG1, OS9, TMEM141, PCTP, ARHGEF11, TMEM147,
RNASE2, PRXL2C, TRAV20, NR2F6, F12, RNF7, THBS2, MARCKS, DST, MAP7D3, OTUD7B, KLF11, C16orf78, NIT2, DALRD3, CPNE7, ARHGEF3, FAR1, ZDHHC12, LINC02875, TRIO, SLC44A1, PSEN2, COTL1, LYPD3,
SETD6, TMEM150A, SPPL2A, BMAL2, TMEM9B, DCTN2, SGSH, PCDHB18P, MARS1, GPRIN1, CRNDE, MTX3, CFAP157, PHF6, B9D1, NEK6, MTMR11, WNT9B, RAB11FIP5, PLP2, SLC52A2, ARHGAP39, HTR1B, HEYL, SGCB,
ZNF618, ARF4, CLTCL1, GNA14, FILIP1L, SLC46A1, FGF10, KIF1B, HOXC4, MAGI1, CD55, TMEM138, TIMP1, MORC1, ZC2HC1A

Set: TALL1
A immortal human bone marrow-derived cell line cell that has the characteristics: Human T-cell line derived from acute lynphblastic leukemia. TKG0251 (Deposited from Tohoku Univ.). (Cell Line Ontology, CLO_0051547)
